# negative regulation of interleukin-17 production (GO:0032700)

Organism: Mus musculus
Source: miEAA, GO Annotations mature

microRNAs (1):
mmu-miR-26a-5p
